# proline transport

Organism: Candida albicans SC5314
Source: Gene Ontology annotations
Aspect: biological process
Evidence codes: IBA biological aspect of ancestor

The directed movement of proline, pyrrolidine-2-carboxylic acid, into, out of or within a cell, or between cells, by means of some agent such as a transporter or pore.

Genes annotated directly (2):
- AVT1 (Avt1p): involved in, IBA
- CAALFM_C700230WA (uncharacterized protein): involved in, IBA

Further genes annotated to more specific terms (1):
GNP2

Identifier: GO:0015824
Parent terms: is a neutral amino acid transport; is a L-amino acid transport
Child terms with annotated genes: L-proline transmembrane transport (1)
